Transcription factor: IKZF1 (IKAROS family zinc finger 1) (part 1 of 4)
Species: Homo sapiens
Database: TFLink, small- and large-scale evidence

Targets (12894):
A2M, A2ML1, AAAS, AADACL3, AADACL4, AAGAB, AAK1, AAMDC, AAMP, AANAT, AAR2, AARS2, AARSD1, AASDH, AASS, AATF, ABAT, ABCA1, ABCA10, ABCA2, ABCA3, ABCA6, ABCA7, ABCA9, ABCB10,
ABCB4, ABCB5, ABCB6, ABCB7, ABCB8, ABCB9, ABCC10, ABCC11, ABCC3, ABCC4, ABCC5, ABCC9, ABCD2, ABCD3, ABCD4, ABCE1, ABCF2, ABCF3, ABCG1, ABCG2, ABCG8, ABHD10, ABHD11, ABHD12, ABHD13,
ABHD14A, ABHD14A-ACY1, ABHD14B, ABHD15, ABHD16A, ABHD17A, ABHD17B, ABHD17C, ABHD18, ABHD2, ABHD3, ABHD4, ABHD5, ABHD6, ABI1, ABI2, ABI3, ABI3BP, ABITRAM, ABL1, ABL2, ABLIM1, ABR, ABRACL, ABRAXAS2,
ABT1, ABTB2, ACAA1, ACAA2, ACACA, ACAD10, ACAD11, ACAD8, ACAD9, ACADM, ACADSB, ACADVL, ACAP1, ACAP2, ACAP3, ACAT2, ACBD3, ACBD4, ACBD5, ACBD6, ACBD7, ACCS, ACD, ACE, ACHE,
ACIN1, ACKR1, ACKR2, ACKR3, ACLY, ACO1, ACO2, ACOT13, ACOT4, ACOT7, ACOT9, ACOX1, ACOX3, ACOXL, ACP1, ACP2, ACP3, ACP5, ACP6, ACP7, ACRBP, ACRV1, ACSBG1, ACSF2, ACSF3,
ACSL1, ACSL3, ACSL4, ACSL5, ACSL6, ACSM1, ACSM3, ACSM4, ACSS2, ACTA2, ACTB, ACTG1, ACTG2, ACTL6A, ACTMAP, ACTN1, ACTN2, ACTN3, ACTN4, ACTR10, ACTR1A, ACTR1B, ACTR2, ACTR3, ACTR3C,
ACTR6, ACTR8, ACTRT3, ACVR1, ACVR1B, ACVR1C, ACVR2A, ACVR2B, ACVRL1, ACY1, ACY3, ACYP1, ACYP2, ADA, ADA2, ADAM10, ADAM11, ADAM15, ADAM17, ADAM18, ADAM19, ADAM22, ADAM28, ADAM29, ADAM30,
ADAM8, ADAM9, ADAMTS1, ADAMTS10, ADAMTS13, ADAMTS14, ADAMTS15, ADAMTS17, ADAMTS3, ADAMTS4, ADAMTS6, ADAMTSL4, ADAMTSL5, ADAP1, ADAP2, ADAR, ADARB1, ADARB2, ADAT1, ADAT2, ADAT3, ADCK1, ADCK5, ADCY3, ADCY4,
ADCY6, ADCY7, ADCY9, ADCYAP1R1, ADD1, ADD3, ADGRA1, ADGRA2, ADGRA3, ADGRB2, ADGRB3, ADGRD1, ADGRE2, ADGRE3, ADGRE5, ADGRF1, ADGRF3, ADGRG1, ADGRG3, ADGRG5, ADGRG7, ADGRL1, ADGRV1, ADH5, ADHFE1,
ADI1, ADIG, ADIPOR1, ADIPOR2, ADISSP, ADK, ADM, ADNP, ADNP2, ADO, ADORA1, ADORA2A, ADORA2B, ADORA3, ADPGK, ADPRM, ADPRS, ADRA1B, ADRA1D, ADRA2B, ADRB1, ADRB3, ADRM1, ADSL, ADSS1,
ADSS2, AEBP1, AEBP2, AEN, AFAP1L2, AFDN, AFF1, AFF3, AFG1L, AFG2A, AFG2B, AFG3L2, AFMID, AFTPH, AGAP1, AGAP2, AGAP3, AGAP4, AGBL2, AGBL3, AGBL5, AGER, AGFG1, AGFG2, AGGF1,
AGL, AGO1, AGO2, AGO3, AGPAT1, AGPAT2, AGPAT3, AGPAT4, AGPAT5, AGPS, AGRN, AGT, AGTRAP, AHCTF1, AHCY, AHCYL2, AHDC1, AHI1, AHNAK, AHNAK2, AHR, AHRR, AHSA1, AHSA2P, AHSP,
AIDA, AIF1, AIFM1, AIFM2, AIG1, AIM2, AIMP1, AIMP2, AIP, AIRIM, AJUBA, AK1, AK2, AK3, AK4, AK5, AK7, AK9, AKAP1, AKAP10, AKAP11, AKAP12, AKAP13, AKAP17A, AKAP3,
AKAP5, AKAP6, AKAP7, AKAP8, AKAP8L, AKAP9, AKIP1, AKIRIN1, AKIRIN2, AKNA, AKNAD1, AKR1A1, AKR1B1, AKR1B15, AKR1C1, AKR1D1, AKR7A2, AKT1S1, AKT2, AKT3, AKTIP, ALAD, ALAS1, ALAS2, ALCAM,
ALDH16A1, ALDH1A1, ALDH1A2, ALDH1B1, ALDH1L1, ALDH1L2, ALDH2, ALDH3A1, ALDH3A2, ALDH3B2, ALDH5A1, ALDH6A1, ALDH7A1, ALDH9A1, ALDOA, ALDOC, ALG1, ALG10, ALG10B, ALG11, ALG13, ALG14, ALG1L2, ALG3, ALG5,
ALG6, ALG8, ALG9, ALK, ALKAL2, ALKBH1, ALKBH2, ALKBH3, ALKBH4, ALKBH5, ALKBH6, ALKBH7, ALKBH8, ALLC, ALMS1, ALOX12, ALOX12B, ALOX5AP, ALOXE3, ALPK1, ALPL, ALS2, ALX4, ALYREF, AMACR,
AMBRA1, AMDHD1, AMDHD2, AMER1, AMFR, AMH, AMHR2, AMIGO1, AMIGO2, AMMECR1, AMMECR1L, AMN, AMN1, AMOTL1, AMOTL2, AMPD1, AMPD2, AMPD3, AMPH, AMZ2, ANAPC1, ANAPC10, ANAPC11, ANAPC13, ANAPC15,
ANAPC16, ANAPC2, ANAPC4, ANAPC5, ANAPC7, ANG, ANGEL1, ANGEL2, ANGPTL2, ANGPTL4, ANGPTL6, ANGPTL8, ANK1, ANK2, ANK3, ANKAR, ANKDD1A, ANKDD1B, ANKFY1, ANKHD1, ANKHD1-EIF4EBP3, ANKIB1, ANKLE2, ANKMY1, ANKRA2,
ANKRD1, ANKRD10, ANKRD11, ANKRD12, ANKRD13A, ANKRD13B, ANKRD13C, ANKRD13C-DT, ANKRD13D, ANKRD16, ANKRD17, ANKRD18A, ANKRD20A3P, ANKRD20A4P, ANKRD23, ANKRD24, ANKRD26, ANKRD27, ANKRD28, ANKRD29, ANKRD33, ANKRD33B, ANKRD34A, ANKRD36, ANKRD36B,
ANKRD36C, ANKRD37, ANKRD39, ANKRD40, ANKRD42, ANKRD44, ANKRD45, ANKRD49, ANKRD50, ANKRD52, ANKRD53, ANKRD54, ANKRD65, ANKRD9, ANKS1A, ANKS1B, ANKS3, ANKS6, ANKUB1, ANKZF1, ANLN, ANO1, ANO10, ANO2, ANO5,
ANO6, ANO8, ANO9, ANP32A, ANP32B, ANP32E, ANPEP, ANTKMT, ANTXR1, ANTXR2, ANXA1, ANXA11, ANXA2, ANXA2R, ANXA3, ANXA4, ANXA5, ANXA6, ANXA7, ANXA9, AOAH, AOC1, AOC2, AOC3, AOPEP,
AOX1, AP1AR, AP1B1, AP1G1, AP1G2, AP1M1, AP1S1, AP1S2, AP1S3, AP2A1, AP2A2, AP2B1, AP2M1, AP2S1, AP3B1, AP3B2, AP3D1, AP3M1, AP3M2, AP3S1, AP3S2, AP4B1, AP4E1, AP4M1, AP4S1,
AP5M1, AP5S1, AP5Z1, APAF1, APBA1, APBA2, APBA3, APBB1, APBB1IP, APBB2, APBB3, APC, APEH, APELA, APEX1, APEX2, APH1A, APH1B, API5, APIP, APLF, APLN, APLNR, APLP1, APLP2,
APMAP, APOA4, APOBEC2, APOBEC3A, APOBEC3B, APOBEC3C, APOBEC3D, APOBEC3F, APOBEC3G, APOBEC3H, APOBEC4, APOBR, APOC1, APOD, APOE, APOL1, APOL2, APOL3, APOL4, APOL6, APOLD1, APOM, APOO, APOOL, APP,
APPBP2, APPL1, APPL2, APRT, APTX, AQP1, AQP10, AQP2, AQP6, AQP7, AQP8, AQP9, AQR, ARAP1, ARAP2, ARAP3, ARB2A, ARC, ARCN1, AREL1, ARF1, ARF3, ARF4, ARF5, ARF6,
ARFGAP1, ARFGAP2, ARFGAP3, ARFGEF1, ARFGEF2, ARFIP1, ARFIP2, ARFRP1, ARG2, ARGLU1, ARHGAP1, ARHGAP10, ARHGAP11A, ARHGAP11B, ARHGAP12, ARHGAP15, ARHGAP18, ARHGAP19, ARHGAP21, ARHGAP22, ARHGAP23, ARHGAP24, ARHGAP25, ARHGAP26, ARHGAP27,
ARHGAP28, ARHGAP30, ARHGAP31, ARHGAP32, ARHGAP35, ARHGAP4, ARHGAP40, ARHGAP42, ARHGAP44, ARHGAP45, ARHGAP5, ARHGAP6, ARHGAP9, ARHGDIA, ARHGDIB, ARHGEF1, ARHGEF10, ARHGEF11, ARHGEF12, ARHGEF15, ARHGEF16, ARHGEF17, ARHGEF18, ARHGEF19, ARHGEF2,
ARHGEF26, ARHGEF3, ARHGEF33, ARHGEF37, ARHGEF39, ARHGEF40, ARHGEF6, ARHGEF7, ARHGEF9, ARID1A, ARID1B, ARID2, ARID3A, ARID3B, ARID4A, ARID4B, ARID5A, ARIH1, ARIH2, ARK2C, ARK2N, ARL1, ARL11, ARL13B, ARL14EP,
ARL15, ARL16, ARL2, ARL2-SNX15, ARL2BP, ARL4A, ARL5A, ARL5B, ARL5C, ARL6, ARL6IP1, ARL6IP5, ARL6IP6, ARMC1, ARMC10, ARMC12, ARMC2, ARMC3, ARMC5, ARMC6, ARMC7, ARMC8, ARMC9, ARMCX3, ARMCX4,
ARMCX5, ARMCX6, ARMH1, ARMH3, ARMH4, ARNT, ARNT2, ARPC1A, ARPC1B, ARPC2, ARPC3, ARPC5, ARPC5L, ARPIN, ARPIN-AP3S2, ARPP19, ARPP21, ARRB1, ARRB2, ARRDC2, ARRDC3, ARRDC4, ARSA, ARSB, ARSD,
ARSG, ARSI, ARSJ, ARSK, ARSL, ART1, ART3, ART4, ART5, ARTN, ARV1, ASAH1, ASAH2B, ASAP1, ASAP2, ASAP3, ASB1, ASB13, ASB2, ASB3, ASB5, ASB6, ASB7, ASB8, ASCC1,
ASCC2, ASCC3, ASCL5, ASDURF, ASF1A, ASF1B, ASGR2, ASH1L, ASH2L, ASIC1, ASIC3, ASIC4, ASIP, ASMTL, ASNS, ASNSD1, ASPH, ASPHD1, ASPHD2, ASPRV1, ASPSCR1, ASRGL1, ASTE1, ASTL, ASTN1,
ASXL1, ASXL2, ATAD1, ATAD2, ATAD2B, ATAD3A, ATAD3B, ATAD3C, ATAD5, ATE1, ATF1, ATF2, ATF3, ATF4, ATF5, ATF6, ATF6B, ATF7, ATF7-NPFF, ATF7IP, ATF7IP2, ATG10, ATG101, ATG12, ATG13,
ATG14, ATG16L1, ATG16L2, ATG2A, ATG2B, ATG3, ATG4A, ATG4B, ATG4C, ATG4D, ATG5, ATG7, ATG9A, ATG9B, ATIC, ATL1, ATL2, ATL3, ATM, ATN1, ATOH7, ATOSA, ATOSB, ATOX1, ATP10A,
ATP10D, ATP11A, ATP11C, ATP13A1, ATP13A2, ATP13A3, ATP13A4, ATP1A1, ATP1A2, ATP1A3, ATP1A4, ATP1B1, ATP1B2, ATP1B3, ATP23, ATP2A2, ATP2A3, ATP2B1, ATP2B2, ATP2B4, ATP2C1, ATP2C2, ATP5F1A, ATP5F1B, ATP5F1D,
ATP5F1E, ATP5IF1, ATP5MC1, ATP5MC2, ATP5MC3, ATP5ME, ATP5MF, ATP5MF-PTCD1, ATP5MG, ATP5MJ, ATP5MK, ATP5PB, ATP5PD, ATP5PF, ATP5PO, ATP6AP1, ATP6AP1L, ATP6AP2, ATP6V0A1, ATP6V0A2, ATP6V0B, ATP6V0C, ATP6V0D1, ATP6V0E1, ATP6V0E2,
ATP6V1A, ATP6V1B1, ATP6V1B2, ATP6V1C1, ATP6V1E1, ATP6V1E2, ATP6V1F, ATP6V1G1, ATP6V1G2, ATP6V1G2-DDX39B, ATP6V1H, ATP7A, ATP7B, ATP8A1, ATP8A2, ATP8B1, ATP8B2, ATP8B3, ATP8B4, ATP9B, ATPAF1, ATPAF2, ATPSCKMT, ATR, ATRAID,
ATRIP, ATRN, ATRNL1, ATRX, ATXN1, ATXN10, ATXN1L, ATXN2, ATXN2L, ATXN3, ATXN7, ATXN7L1, ATXN7L3, ATXN7L3B, AUH, AUNIP, AUP1, AURKA, AURKAIP1, AURKB, AUTS2, AVEN, AVIL, AVL9, AVPI1,
AVPR2, AWAT1, AXDND1, AXIN1, AXIN2, AXL, AZI2, AZIN1, AZIN2, AZU1, B2M, B3GALNT1, B3GALNT2, B3GALT6, B3GAT1, B3GAT3, B3GNT2, B3GNT3, B3GNT5, B3GNT6, B3GNT7, B3GNT8, B4GALNT1, B4GALNT3, B4GALT1,
B4GALT2, B4GALT3, B4GALT4, B4GALT5, B4GALT6, B4GALT7, B4GAT1, B9D1, B9D2, BAALC, BABAM1, BABAM2, BACE1, BACE2, BACH1, BACH2, BAD, BAG1, BAG2, BAG3, BAG4, BAG5, BAG6, BAHCC1, BAHD1,
BAIAP2, BAIAP2L1, BAIAP3, BAK1, BANF1, BANK1, BANP, BAP1, BAP18, BARD1, BASP1, BATF, BATF2, BATF3, BAX, BAZ1A, BAZ1B, BAZ2A, BAZ2B, BBC3, BBIP1, BBLN, BBOF1, BBOX1, BBS1,
BBS10, BBS2, BBS4, BBS5, BBS9, BBX, BCAM, BCAP29, BCAP31, BCAR1, BCAR3, BCAS3, BCAS4, BCAT2, BCCIP, BCDIN3D, BCKDHA, BCKDHB, BCKDK, BCL10, BCL11A, BCL11B, BCL2, BCL2A1, BCL2L1,
BCL2L11, BCL2L12, BCL2L13, BCL2L15, BCL2L2, BCL3, BCL6, BCL6B, BCL7B, BCL7C, BCL9, BCL9L, BCO1, BCO2, BCOR, BCORL1, BCR, BCS1L, BDH1, BDH2, BDKRB2, BECN1, BECN2, BEGAIN, BEND3,
BEND6, BEST1, BEST3, BET1, BET1L, BEX1, BEX4, BFSP1, BFSP2, BHLHA15, BHLHA9, BHLHE22, BHLHE40, BHLHE41, BICD1, BICD2, BICDL2, BICRA, BICRAL, BID, BIN1, BIN2, BIN3, BIRC2, BIRC3,
BIRC5, BIRC6, BIRC7, BIVM, BLCAP, BLM, BLMH, BLNK, BLOC1S1, BLOC1S2, BLOC1S3, BLOC1S4, BLOC1S6, BLTP2, BLTP3A, BLVRA, BLZF1, BMAL1, BMAL2, BMERB1, BMF, BMI1, BMP1, BMP2K, BMP4,
BMP6, BMP8A, BMP8B, BMPR1A, BMPR2, BMS1, BMX, BNC2, BNIP1, BNIP2, BNIP3, BNIP3L, BNIP5, BOC, BOD1, BOD1L1, BOLA1, BOLA3, BOP1, BORCS5, BORCS6, BORCS7, BORCS7-ASMT, BORCS8, BPGM,
BPHL, BPI, BPIFB6, BPIFC, BPNT1, BPNT2, BPTF, BRAF, BRAP, BRAT1, BRCA1, BRCA2, BRD1, BRD2, BRD3, BRD3OS, BRD4, BRD7, BRD8, BRD9, BRF1, BRF2, BRI3, BRI3BP, BRINP3,
BRIP1, BRIX1, BRK1, BRME1, BRMS1, BROX, BRPF1, BRPF3, BRS3, BRSK1, BRSK2, BRWD1, BRWD3, BSCL2, BSDC1, BSG, BSN, BST2, BTAF1, BTBD1, BTBD10, BTBD19, BTBD2, BTBD3, BTBD7,
BTBD9, BTD, BTF3, BTF3L4, BTG1, BTG2, BTG3, BTK, BTLA, BTN1A1, BTN2A1, BTN2A2, BTN3A1, BTN3A2, BTN3A3, BTRC, BUB1, BUB1B, BUB3, BUD13, BUD23, BUD31, BYSL, BZW1, BZW2,
C10orf105, C10orf55, C10orf71, C11orf16, C11orf21, C11orf52, C11orf65, C11orf68, C11orf71, C11orf91, C11orf98, C12orf42, C12orf43, C12orf57, C12orf60, C12orf76, C13orf42, C13orf46, C14orf119, C14orf180, C14orf93, C15orf40, C15orf61, C15orf62, C16orf46,
C16orf54, C16orf86, C16orf95, C17orf100, C17orf113, C17orf58, C17orf67, C17orf75, C18orf21, C18orf32, C18orf54, C19orf12, C19orf25, C19orf33, C19orf44, C19orf47, C19orf48P, C19orf53, C19orf73, C19orf81, C19orf84, C1D, C1GALT1, C1GALT1C1, C1orf105,
C1orf116, C1orf122, C1orf159, C1orf185, C1orf198, C1orf21, C1orf216, C1orf232, C1orf35, C1orf50, C1orf52, C1orf53, C1orf56, C1orf74, C1orf87, C1QA, C1QBP, C1QTNF1, C1QTNF12, C1QTNF2, C1QTNF3-AMACR, C1QTNF5, C1QTNF6, C1QTNF8, C1R,
C1RL, C1S, C2, C20orf141, C20orf144, C20orf202, C20orf203, C20orf204, C20orf96, C21orf58, C21orf91, C22orf15, C22orf23, C22orf31, C22orf39, C22orf42, C22orf46P, C2CD2, C2CD2L, C2CD3, C2CD4A, C2CD4B, C2CD4D, C2CD5, C2orf15,
C2orf42, C2orf68, C2orf69, C2orf72, C2orf76, C2orf81, C2orf92, C3, C3AR1, C3orf38, C3orf52, C3orf62, C3orf80, C3orf86P, C4BPB, C4orf17, C4orf33, C4orf36, C4orf46, C5, C5AR1, C5AR2, C5orf15, C5orf22, C5orf24,
C5orf34, C5orf47, C5orf63, C5orf67, C6orf120, C6orf132, C6orf136, C6orf47, C6orf62, C6orf89, C7orf25, C8G, C8orf33, C8orf44, C8orf58, C8orf82, C8orf88, C9, C9orf40, C9orf43, C9orf72, C9orf85, CA11, CA13, CA14,
CA2, CA5B, CA8, CA9, CAAP1, CAB39, CAB39L, CABIN1, CABLES1, CABLES2, CABP1, CABP2, CABP5, CACFD1, CACHD1, CACNA1A, CACNA1B, CACNA1C, CACNA1D, CACNA1E, CACNA1F, CACNA1G, CACNA2D2, CACNA2D4, CACNB1,
CACNB2, CACNB3, CACNB4, CACTIN, CACUL1, CACYBP, CADM1, CADM4, CADPS, CADPS2, CAGE1, CALB1, CALB2, CALCA, CALCB, CALCOCO1, CALCOCO2, CALCR, CALCRL, CALD1, CALHM2, CALHM4, CALHM5, CALHM6, CALM1,
CALM2, CALM3, CALML4, CALR, CALR3, CALU, CALY, CAMK1, CAMK1D, CAMK1G, CAMK2B, CAMK2D, CAMK2G, CAMK2N1, CAMK2N2, CAMKK1, CAMKK2, CAMKMT, CAMLG, CAMP, CAMSAP1, CAMSAP2, CAMSAP3, CAMTA1, CAMTA2,
CAND1, CANT1, CANX, CAP1, CAP2, CAPG, CAPN1, CAPN10, CAPN11, CAPN14, CAPN15, CAPN2, CAPN5, CAPN6, CAPN7, CAPN8, CAPNS1, CAPRIN1, CAPRIN2, CAPS2, CAPZA1, CAPZA2, CARD10, CARD14, CARD16,
CARD17P, CARD19, CARD6, CARD8, CARD9, CARF, CARHSP1, CARINH, CARM1, CARMIL1, CARMIL2, CARNMT1, CARNS1, CARS1, CARS2, CASC3, CASD1, CASK, CASKIN2, CASP1, CASP10, CASP2, CASP3, CASP4, CASP6,
CASP7, CASP8, CASP9, CASS4, CAST, CASTOR1, CASTOR2, CASTOR3P, CASZ1, CAT, CATSPER1, CATSPER4, CATSPERD, CATSPERG, CATSPERH, CAV1, CAV2, CAVIN1, CAVIN2, CAVIN3, CBFA2T2, CBFA2T3, CBFB, CBL, CBLB,
CBLC, CBLL1, CBLN2, CBLN3, CBR4, CBX1, CBX2, CBX3, CBX4, CBX5, CBX6, CBX7, CBX8, CBY2, CC2D1A, CC2D1B, CC2D2A, CC2D2B, CCAR1, CCAR2, CCDC102A, CCDC102B, CCDC106, CCDC107, CCDC110,
CCDC112, CCDC12, CCDC121, CCDC122, CCDC124, CCDC125, CCDC126, CCDC127, CCDC134, CCDC136, CCDC137, CCDC14, CCDC142, CCDC144NL, CCDC146, CCDC148, CCDC15, CCDC150, CCDC159, CCDC163, CCDC167, CCDC169, CCDC171, CCDC174, CCDC18,
CCDC183, CCDC184, CCDC187, CCDC191, CCDC192, CCDC194, CCDC196, CCDC200, CCDC22, CCDC24, CCDC28B, CCDC3, CCDC30, CCDC32, CCDC33, CCDC34, CCDC38, CCDC39, CCDC40, CCDC43, CCDC47, CCDC50, CCDC51, CCDC57, CCDC59,
CCDC6, CCDC63, CCDC68, CCDC69, CCDC7, CCDC71, CCDC71L, CCDC74A, CCDC74B, CCDC77, CCDC78, CCDC8, CCDC82, CCDC83, CCDC85B, CCDC85C, CCDC86, CCDC88A, CCDC88B, CCDC88C, CCDC9, CCDC90B, CCDC91, CCDC92, CCDC93,
CCDC97, CCDC9B, CCER1, CCHCR1, CCIN, CCL1, CCL15, CCL15-CCL14, CCL17, CCL19, CCL2, CCL20, CCL22, CCL24, CCL25, CCL26, CCL27, CCL3, CCL3L1, CCL4, CCL4L1, CCL5, CCL8, CCM2, CCM2L,
CCN1, CCN2, CCN5, CCNA2, CCNB1, CCNB1IP1, CCNB2, CCNB3, CCNC, CCND1, CCND2, CCND3, CCNE1, CCNE2, CCNF, CCNG1, CCNG2, CCNH, CCNI, CCNI2, CCNJL, CCNK, CCNL1, CCNL2, CCNQ,
CCNT1, CCNT2, CCNY, CCNYL1, CCP110, CCPG1, CCR1, CCR10, CCR3, CCR7, CCRL2, CCS, CCSAP, CCSER1, CCSER2, CCT3, CCT4, CCT5, CCT6A, CCT6B, CCT7, CCT8, CCT8L2, CCZ1, CCZ1B,
CD101, CD109, CD14, CD151, CD160, CD163L1, CD164, CD19, CD1C, CD1D, CD200, CD200R1, CD207, CD209, CD22, CD226, CD24, CD247, CD27, CD274, CD276, CD28, CD2BP2, CD300A, CD300H,
CD300LF, CD33, CD34, CD36, CD37, CD38, CD4, CD40, CD44, CD46, CD47, CD48, CD5, CD52, CD53, CD55, CD58, CD59, CD6, CD63, CD68, CD69, CD70, CD72, CD74,
CD79A, CD79B, CD81, CD82, CD83, CD84, CD86, CD9, CD93, CD96, CD99, CD99L2, CDA, CDADC1, CDC123, CDC14A, CDC16, CDC20, CDC20B, CDC23, CDC25B, CDC25C, CDC26, CDC27, CDC34,
CDC37, CDC37L1, CDC40, CDC42, CDC42BPA, CDC42BPB, CDC42BPG, CDC42EP1, CDC42EP2, CDC42EP3, CDC42EP4, CDC42EP5, CDC42SE1, CDC42SE2, CDC45, CDC50A, CDC5L, CDC6, CDC7, CDC73, CDCA2, CDCA3, CDCA4, CDCA5, CDCA7,
CDCA7L, CDCA8, CDCP2, CDH1, CDH15, CDH16, CDH17, CDH2, CDH23, CDH24, CDH3, CDH5, CDHR1, CDHR2, CDHR3, CDIN1, CDIP1, CDIPT, CDK1, CDK11A, CDK11B, CDK12, CDK13, CDK14, CDK15,
CDK16, CDK17, CDK18, CDK19, CDK2, CDK2AP1, CDK2AP2, CDK4, CDK5, CDK5R1, CDK5RAP1, CDK5RAP2, CDK5RAP3, CDK6, CDK7, CDK8, CDK9, CDKAL1, CDKL1, CDKL3, CDKL4, CDKN1A, CDKN1B, CDKN1C, CDKN2A,
CDKN2AIP, CDKN2B, CDKN2C, CDKN2D, CDNF, CDON, CDPF1, CDR2, CDR2L, CDS1, CDS2, CDT1, CDV3, CDX1, CDYL, CEACAM1, CEACAM19, CEACAM21, CEBPB, CEBPD, CEBPE, CEBPG, CEBPZ, CECR2, CELA1,
CELA2A, CELA2B, CELA3B, CELF1, CELF2, CELF3, CELF4, CELF5, CELF6, CELSR1, CELSR2, CELSR3, CEMIP2, CEMP1, CENATAC, CENPBD1P, CENPC, CENPE, CENPF, CENPI, CENPK, CENPL, CENPM, CENPO, CENPP,
CENPQ, CENPS, CENPS-CORT, CENPT, CENPU, CENPW, CENPX, CEP104, CEP112, CEP120, CEP128, CEP131, CEP135, CEP164, CEP170, CEP170B, CEP19, CEP192, CEP250, CEP290, CEP295, CEP350, CEP41, CEP44, CEP55,
CEP57, CEP57L1, CEP63, CEP68, CEP72, CEP76, CEP83, CEP85, CEP85L, CEP89, CEP95, CEP97, CEPT1, CERCAM, CERK, CERS2, CERS5, CERS6, CERT1, CES1, CES2, CES4A, CES5A, CETN3, CFAP107,
CFAP119, CFAP157, CFAP161, CFAP184, CFAP20, CFAP206, CFAP210, CFAP221, CFAP251, CFAP276, CFAP298, CFAP298-TCP10L, CFAP299, CFAP36, CFAP410, CFAP418, CFAP43, CFAP45, CFAP53, CFAP54, CFAP57, CFAP58, CFAP61, CFAP65, CFAP68,
CFAP69, CFAP70, CFAP74, CFAP77, CFAP92, CFAP96, CFAP97, CFAP97D1, CFAP97D2, CFAP99, CFB, CFD, CFDP1, CFH, CFI, CFL1, CFL2, CFLAR, CFP, CGAS, CGB7, CGGBP1, CGN, CGNL1, CHAC2,
CHAF1A, CHCHD1, CHCHD10, CHCHD2, CHCHD3, CHCHD4, CHCHD5, CHCHD7, CHCT1, CHD1, CHD2, CHD3, CHD4, CHD6, CHD7, CHD8, CHD9, CHDH, CHEK1, CHEK2, CHERP, CHFR, CHI3L1, CHI3L2, CHIA,
CHIC2, CHID1, CHIT1, CHKB, CHKB-CPT1B, CHLSN, CHM, CHML, CHMP1A, CHMP1B, CHMP2A, CHMP2B, CHMP3, CHMP4A, CHMP4B, CHMP4C, CHMP5, CHMP6, CHMP7, CHN1, CHN2, CHORDC1, CHP1, CHP2, CHPF,
CHPF2, CHPT1, CHRAC1, CHRD, CHRNA1, CHRNA5, CHRNA6, CHRNA9, CHRNB1, CHRNE, CHRNG, CHST10, CHST11, CHST12, CHST13, CHST14, CHST15, CHST3, CHST6, CHSY1, CHSY3, CHTF18, CHTF8, CHTOP, CHUK,
CHURC1, CHURC1-FNTB, CIAO2A, CIAO2B, CIAO3, CIART, CIB1, CIB2, CIB4, CIBAR1, CIC, CIDEB, CIITA, CILK1, CIMAP1B, CIMAP1C, CIMAP3, CIMIP2C, CIMIP4, CIMIP5, CIMIP6, CIPC, CIRBP, CIROP, CIROZ,
CISD1, CISD2, CISD3, CISH, CIT, CITED1, CITED2, CITED4, CIZ1, CKAP2, CKAP2L, CKAP4, CKAP5, CKB, CKLF, CKLF-CMTM1, CKS1B, CKS2, CLASP1, CLASP2, CLASRP, CLBA1, CLC, CLCA1, CLCC1,
CLCF1, CLCN1, CLCN2, CLCN3, CLCN5, CLCN6, CLCN7, CLCNKA, CLDN1, CLDN11, CLDN12, CLDN15, CLDN16, CLDN18, CLDN22, CLDN23, CLDN3, CLDN4, CLDN5, CLDN6, CLDN7, CLDN9, CLDND1, CLDND2, CLEC10A,
CLEC11A, CLEC12A, CLEC12B, CLEC14A, CLEC16A, CLEC17A, CLEC1B, CLEC2B, CLEC2D, CLEC3A, CLEC4A, CLEC4G, CLEC4M, CLEC7A, CLECL1, CLGN, CLHC1, CLIC1, CLIC2, CLIC4, CLIC5, CLINT1, CLIP1, CLIP2, CLIP4,
CLK1, CLK2, CLK3, CLK4, CLLU1, CLMP, CLN3, CLN5, CLN6, CLN8, CLNS1A, CLOCK, CLP1, CLPB, CLPP, CLPSL2, CLPTM1, CLPTM1L, CLPX, CLSPN, CLSTN1, CLSTN3, CLTA, CLTB, CLTC,
CLTCL1, CLU, CLVS1, CLYBL, CMAS, CMBL, CMC1, CMC2, CMIP, CMKLR1, CMKLR2, CMPK1, CMPK2, CMSS1, CMTM1, CMTM3, CMTM4, CMTM7, CMTM8, CMTR1, CMTR2, CNBD2, CNBP, CNDP2, CNEP1R1,
CNFN, CNGA1, CNGB1, CNIH1, CNIH2, CNIH3, CNIH4, CNN1, CNN2, CNNM2, CNNM3, CNNM4, CNOT1, CNOT10, CNOT11, CNOT12, CNOT2, CNOT3, CNOT4, CNOT6, CNOT6L, CNOT7, CNOT8, CNOT9, CNP,
CNPPD1, CNPY1, CNPY2, CNPY3, CNPY4, CNR1, CNR2, CNRIP1, CNST, CNTD1, CNTFR, CNTLN, CNTN1, CNTN2, CNTN5, CNTNAP1, CNTNAP2, CNTRL, COA1, COA3, COA4, COA6, COA7, COA8, COASY,
COBLL1, COCH, COG1, COG2, COG3, COG4, COG5, COG6, COG7, COG8, COIL, COL11A2, COL13A1, COL16A1, COL19A1, COL1A1, COL20A1, COL25A1, COL27A1, COL4A2, COL4A5, COL4A6, COL5A3, COL6A1, COL6A2,
COL6A5, COL7A1, COL8A2, COL9A2, COL9A3, COLEC11, COLGALT1, COLGALT2, COLQ, COMMD1, COMMD10, COMMD2, COMMD3, COMMD3-BMI1, COMMD4, COMMD5, COMMD6, COMMD7, COMMD8, COMMD9, COMT, COMTD1, COP1, COPA, COPB1,
COPB2, COPE, COPG1, COPS2, COPS3, COPS4, COPS5, COPS6, COPS7A, COPS7B, COPS8, COPS9, COPZ1, COPZ2, COQ10A, COQ10B, COQ2, COQ4, COQ5, COQ6, COQ8A, COQ8B, COQ9, CORO1A, CORO1B,
CORO1C, CORO2A, CORO2B, CORO6, CORO7, CORO7-PAM16, COTL1, COX10, COX11, COX14, COX15, COX16, COX17, COX19, COX20, COX5A, COX5B, COX6A1, COX6C, COX7A2, COX7A2L, COX7B, COX7C, COX8A, COXFA4,
COXFA4L2, CP, CPA5, CPA6, CPAMD8, CPAP, CPD, CPE, CPEB1, CPEB2, CPEB3, CPEB4, CPED1, CPLANE2, CPLX2, CPN1, CPN2, CPNE2, CPNE3, CPNE5, CPNE6, CPNE7, CPNE8, CPOX, CPQ,
CPS1, CPSF1, CPSF2, CPSF4, CPT1A, CPT1C, CPT2, CPTP, CPVL, CR1, CRABP2, CRACD, CRACDL, CRACR2A, CRACR2B, CRADD, CRAMP1, CRAT, CRB1, CRBN, CRCP, CREB1, CREB3, CREB3L1, CREB3L2,
CREB3L3, CREB3L4, CREB5, CREBBP, CREBL2, CREBRF, CREBZF, CREG1, CREG2, CRELD1, CREM, CRIM1, CRIP1, CRIP3, CRIPAK, CRIPT, CRIPTO, CRISP1, CRISPLD2, CRK, CRKL, CRLF1, CRLF2, CRLF3, CRLS1,
CRMP1, CRNKL1, CROCC, CROCC2, CROT, CRPPA, CRTAM, CRTAP, CRTC1, CRTC2, CRX, CRY1, CRY2, CRYAB, CRYBA2, CRYBG1, CRYGS, CRYL1, CRYM, CRYZ, CRYZL1, CS, CSAD, CSE1L, CSF1,
CSF1R, CSF2, CSF2RA, CSF2RB, CSF3R, CSGALNACT1, CSGALNACT2, CSH1, CSHL1, CSK, CSKMT, CSMD1, CSNK1A1, CSNK1D, CSNK1E, CSNK1G1, CSNK1G2, CSNK1G3, CSNK2A1, CSNK2A2, CSNK2B, CSPG4, CSPP1, CSRNP1, CSRNP2,
CSRP1, CSRP2, CST11, CST3, CST7, CST9, CSTA, CSTF1, CSTF2T, CSTF3, CSTPP1, CT45A10, CT55, CTBP1, CTBP2, CTC1, CTCF, CTCFL, CTDNEP1, CTDP1, CTDSP1, CTDSP2, CTDSPL, CTDSPL2, CTF1,
CTH, CTHRC1, CTIF, CTLA4, CTNNA1, CTNNA2, CTNNAL1, CTNNB1, CTNNBIP1, CTNNBL1, CTNND1, CTNS, CTPS1, CTPS2, CTR9, CTRB1, CTRB2, CTSA, CTSB, CTSC, CTSD, CTSH, CTSK, CTSL, CTSS,
CTSV, CTSZ, CTTN, CTTNBP2, CTTNBP2NL, CTU1, CTU2, CTXND2, CUEDC1, CUEDC2, CUL1, CUL2, CUL3, CUL4A, CUL4B, CUL5, CUL7, CUL9, CUTA, CUTC, CUX1, CUX2, CWC15, CWC22, CWC25,
CWC27, CWF19L1, CX3CL1, CX3CR1, CXADR, CXCL1, CXCL10, CXCL11, CXCL12, CXCL16, CXCL17, CXCL2, CXCL3, CXCL5, CXCL8, CXCR3, CXCR4, CXorf38, CXorf65, CXXC1, CXXC4, CXXC5, CYB561, CYB561A3, CYB561D1,
CYB561D2, CYB5A, CYB5B, CYB5D1, CYB5D2, CYB5R1, CYB5R2, CYB5R3, CYB5R4, CYB5R5, CYBA, CYBC1, CYC1, CYCS, CYFIP1, CYFIP2, CYGB, CYLD, CYP11A1, CYP17A1, CYP19A1, CYP1B1, CYP20A1, CYP21A2, CYP26A1,
CYP27A1, CYP27B1, CYP2A7, CYP2B6, CYP2E1, CYP2R1, CYP2U1, CYP2W1, CYP39A1, CYP3A5, CYP4A11, CYP4F12, CYP4F22, CYP4F3, CYP4V2, CYP51A1, CYP7B1, CYREN, CYRIB, CYS1, CYSLTR1, CYSRT1, CYSTM1, CYTH1, CYTH2,
CYTH3, CYTH4, CYTIP, CZIB, D2HGDH, DAAM1, DAB1, DAB2, DACH1, DACT1, DACT3, DAD1, DAG1, DAGLA, DAGLB, DALRD3, DAND5, DAO, DAP, DAP3, DAPK1, DAPK2, DAPK3, DAPP1, DARS1,
DARS2, DAXX, DAZAP1, DAZAP2, DBF4, DBF4B, DBI, DBN1, DBNDD1, DBNDD2, DBNL, DBP, DBR1, DBT, DCAF10, DCAF11, DCAF12, DCAF13, DCAF15, DCAF16, DCAF17, DCAF4, DCAF5, DCAF6, DCAF7,
DCAF8, DCAKD, DCBLD1, DCBLD2, DCC, DCDC2B, DCHS1, DCK, DCLRE1A, DCLRE1B, DCLRE1C, DCP1A, DCP1B, DCP2, DCPH1, DCPS, DCST2, DCSTAMP, DCTD, DCTN1, DCTN2, DCTN4, DCTN5, DCTPP1, DCUN1D2,
DCUN1D3, DCUN1D4, DCUN1D5, DDA1, DDAH2, DDB1, DDB2, DDHD1, DDHD2, DDI2, DDIAS, DDIT3, DDIT4, DDN, DDOST, DDR1, DDR2, DDX1, DDX11, DDX18, DDX19A, DDX19B, DDX20, DDX21, DDX23,
DDX24, DDX25, DDX27, DDX31, DDX39B, DDX3X, DDX41, DDX42, DDX46, DDX47, DDX49, DDX5, DDX50, DDX52, DDX54, DDX55, DDX56, DDX59, DDX60, DDX60L, DEAF1, DECR2, DEDD, DEDD2, DEF6,
DEF8, DEFA4, DEFB114, DEFB119, DEFB128, DEGS1, DEK, DELE1, DEMA1, DENND10, DENND1A, DENND1B, DENND2A, DENND2B, DENND2C, DENND2D, DENND3, DENND4A, DENND4B, DENND4C, DENND5A, DENND5B, DENND6A, DENND6B, DENR,
DEPDC1, DEPDC1B, DEPDC4, DEPDC5, DEPDC7, DEPP1, DEPTOR, DERA, DERL1, DERL2, DERL3, DERPC, DES, DESI1, DESI2, DET1, DEUP1, DEXI, DFFA, DFFB, DGAT1, DGAT2, DGAT2L6, DGCR2, DGCR8,
DGKA, DGKD, DGKE, DGKG, DGKH, DGKQ, DGKZ, DGLUCY, DGUOK, DHCR24, DHCR7, DHDDS, DHFR, DHFR2, DHODH, DHPS, DHRS11, DHRS12, DHRS13, DHRS2, DHRS3, DHRS4, DHRS4L2, DHRS7B, DHRS7C,
DHRS9, DHRSX, DHTKD1, DHX15, DHX16, DHX29, DHX30, DHX33, DHX34, DHX35, DHX36, DHX37, DHX38, DHX40, DHX57, DHX58, DHX8, DHX9, DIAPH1, DIAPH2, DIAPH3, DICER1, DIDO1, DIMT1, DIO1,
DIO2, DIP2A, DIP2C, DIPK1A, DIPK1B, DIPK1C, DIPK2A, DIS3, DIS3L, DIS3L2, DISC1, DISP2, DISP3, DIXDC1, DKC1, DKK1, DKKL1, DLAT, DLC1, DLEC1, DLEU1, DLG1, DLG2, DLG3, DLG4,
DLG5, DLGAP1, DLGAP2, DLGAP4, DLGAP5, DLL1, DLL3, DLL4, DLST, DLX1, DMAC2, DMAC2L, DMAP1, DMC1, DMGDH, DMKN, DMPK, DMRTC2, DMTF1, DMTN, DMWD, DMXL1, DMXL2, DNA2, DNAAF1,
DNAAF10, DNAAF11, DNAAF19, DNAAF2, DNAAF3, DNAAF4, DNAAF5, DNAAF6, DNAAF8, DNAAF9, DNAH10, DNAH12, DNAH14, DNAH17, DNAH2, DNAH3, DNAH6, DNAH7, DNAH8, DNAI1, DNAI2, DNAI4, DNAI7, DNAJA1, DNAJA3,
DNAJA4, DNAJB1, DNAJB11, DNAJB12, DNAJB13, DNAJB14, DNAJB2, DNAJB4, DNAJB5, DNAJB6, DNAJB8, DNAJB9, DNAJC1, DNAJC10, DNAJC11, DNAJC12, DNAJC13, DNAJC14, DNAJC16, DNAJC17, DNAJC18, DNAJC19, DNAJC2, DNAJC21, DNAJC24,
DNAJC25, DNAJC25-GNG10, DNAJC27, DNAJC28, DNAJC3, DNAJC30, DNAJC5, DNAJC5B, DNAJC6, DNAJC7, DNAJC8, DNAJC9, DNAL1, DNALI1, DNASE1, DNASE1L1, DNASE1L3, DNASE2, DNER, DNHD1, DNLZ, DNM1, DNM1L, DNM2, DNM3,
DNMBP, DNMT1, DNMT3A, DNMT3B, DNMT3L, DNPEP, DNPH1, DNTT, DNTTIP1, DNTTIP2, DOC2A, DOC2B, DOCK10, DOCK11, DOCK2, DOCK4, DOCK5, DOCK6, DOCK7, DOCK8, DOCK9, DOK1, DOK2, DOK3, DOK4,
DOLK, DOLPP1, DONSON, DOP1A, DOT1L, DPAGT1, DPCD, DPEP1, DPF1, DPF2, DPF3, DPH1, DPH3, DPH5, DPH6, DPH7, DPM2, DPM3, DPP3, DPP4, DPP6, DPP8, DPP9, DPPA2, DPPA5,
DPY19L1, DPY19L3, DPY19L4, DPY30, DPYD, DPYSL2, DQX1, DR1, DRAM1, DRAM2, DRAP1, DRC10, DRC11L, DRC12, DRC3, DRC4, DRC7, DRC8, DRC9, DRG2, DROSHA, DSCAML1, DSCC1, DSCR4, DSCR8,
DSE, DSG2, DSN1, DST, DSTN, DSTYK, DTL, DTNA, DTNB, DTNBP1, DTWD1, DTWD2, DTX1, DTX3, DTX3L, DTX4, DTYMK, DUOX2, DUS1L, DUS2, DUS3L, DUSP1, DUSP10, DUSP11, DUSP12,
DUSP13B, DUSP14, DUSP15, DUSP16, DUSP18, DUSP19, DUSP2, DUSP22, DUSP23, DUSP26, DUSP28, DUSP29, DUSP3, DUSP4, DUSP5, DUSP6, DUSP7, DUT, DUXB, DVL1, DVL2, DVL3, DXO, DYDC2, DYM,
DYNC1H1, DYNC1I1, DYNC1I2, DYNC1LI1, DYNC1LI2, DYNC2H1, DYNC2I1, DYNC2I2, DYNC2LI1, DYNLL1, DYNLL2, DYNLRB1, DYNLRB2, DYNLT1, DYNLT2B, DYNLT3, DYNLT4, DYNLT5, DYRK1A, DYRK1B, DYRK2, DYRK3, DYRK4, DYSF, DZANK1,
DZIP1L, DZIP3, E2F1, E2F2, E2F3, E2F4, E2F6, E2F7, EAF1, EAF2, EAPP, EARS2, EBAG9, EBF1, EBF4, EBI3, EBNA1BP2, EBPL, ECD, ECE1, ECE2, ECH1, ECHDC1, ECHDC2, ECHS1,
ECI1, ECI2, ECM1, ECPAS, ECSIT, ECT2, EDARADD, EDC3, EDC4, EDDM13, EDDM3B, EDEM1, EDEM2, EDEM3, EDIL3, EDN1, EDN2, EDNRA, EEA1, EED, EEF1A1, EEF1A2, EEF1AKMT1, EEF1AKMT2, EEF1AKMT3
